Organism: Homo sapiens
Source: Enrichr library Rare Diseases GeneRIF ARCHS4 Predictions
Set type: genes associated with a disease
Resource: https://www.ncbi.nlm.nih.gov/gene/about-generif

Genes (200):
PIK3AP1, LILRB1, HLA-DPA1, IL15RA, PFKFB3, ZC3H12A, RAPGEF1, CD83, NCKAP1L, HLA-A, IRF1, PTPN1, RUNX3, TOM1, KMO, CYTH1, PILRA, ACP5, FCGRT, TNFRSF14, LACTB, CCL3, RAB7B, BCL3, AMPD3,
ITGAX, TNFSF9, CEBPB, PTGS2, CD74, SLC2A6, IFI35, ISG20, CH507-9B2.1, CD4, TNF, METRNL, FCER1G, DHX58, MGAT1, CTSH, CD84, CD40, MSC, SLAMF7, PLEK, GRAMD1A, HLA-DMA, SLAMF1, STAT5A,
LGALS9, LCP1, TNIP1, SERPINB2, TYMP, FERMT3, THEMIS2, PRKCD, LILRB5, IFIH1, HLA-B, PIM3, PIK3R5, NIPAL4, DRAM1, TNFAIP2, STAT6, MOB3C, CCL3L3, LITAF, OAS1, PTPN6, ADPRH, ELF4, HLA-DRA,
PARP12, CASP1, DOCK2, IRF9, GPR84, PSAP, RELB, OSCAR, PLEKHO2, CREG1, MX2, LAP3, IL27, SOD2, LAPTM5, HLA-DQB1, CD274, SLC43A2, CCR5, CSF1R, CD68, NPL, EHD1, RPS6KA1, C3AR1,
TFEC, PLAUR, MYO1G, CYBA, SQOR, CASP5, SRC, RNF19B, IFNGR2, NFKB1, C1QC, C1QA, TNFAIP8, NOD2, FTL, CCRL2, SPI1, ADA2, IRAK2, DUSP2, TLR2, ADORA2A, CXCL3, SLC15A3, OASL,
MAP3K8, ARID5A, EMILIN2, TICAM1, OAS2, CD80, UNC93B1, AIF1, GBP2, IRF5, CD163, SIGLEC9, CD86, GPR132, TCIRG1, STX11, RASSF5, GM2A, DUSP5, LYN, CTSB, HLA-DPB1, LSP1, LGMN, LILRB4,
IL10RA, CCR1, PLEKHO1, CD48, HLA-DRB3, ACOD1, HCLS1, KCNN4, TSPAN33, TAP1, PTPRE, PPP1R18, HLA-DRB1, MAN2B1, NINJ1, IL10, SBNO2, IRF7, LCP2, MMP19, IFI30, EPSTI1, IER3, TNIP3, BCL2A1,
VAV1, LPXN, MAPKAPK2, MYO9B, TYROBP, RHOG, LY86, NFKBIE, LILRB2, CTSZ, SIGLEC1, SAMSN1, SPHK1, IL1B, GRN, HLA-DMB, TRAF1, SOCS3, SOCS1, TNFRSF1B, ADGRE2, HCK, CD53, NFKB2, ICAM1

Set: Berylliosis
